Organism: Danio rerio
Source: Alliance of Genome Resources disease annotations
Evidence codes: IEA electronic annotation

Associated genes (1):
- chsy1 (chondroitin sulfate synthase 1): implicated via orthology, IEA based on CHSY1 (Hsa)

Disease: temtamy preaxial brachydactyly syndrome
A syndrome that is characterized by brachydactyly, hyperphalangism of digits, facial dysmorphism, dental anomalies, sensorineural hearing loss, delayed motor and mental development, and growth retardation and has material basis in homozygous mutation in the CHSY1 gene.
Identifier: DOID:0050814
Synonyms: CHSY1-RELATED CONDITION; Preaxial brachydactyly syndrome, Temtamy type; TPBS
Parent terms: is a brachydactyly; is a autosomal recessive disease; is a intellectual disability; is a syndrome; is a Mouth Abnormalities; is a Deafness; is a Tooth Abnormalities
